Organism: Homo sapiens
Source: Harmonizome dataset Pathway Commons Protein-Protein Interactions
Set type: interacting protein
Association: protein-protein associations from low-throughput or high-throughput protein-protein interaction data
Measurement: association by data aggregation

Genes (13):
- APP (amyloid beta precursor protein)
- COL4A1 (collagen type IV alpha 1 chain)
- COL4A2 (collagen type IV alpha 2 chain)
- COL4A3 (collagen type IV alpha 3 chain)
- COL4A4 (collagen type IV alpha 4 chain)
- COL4A5 (collagen type IV alpha 5 chain)
- COL4A6 (collagen type IV alpha 6 chain)
- CSN1S1 (casein alpha s1)
- FGA (fibrinogen alpha chain)
- FGB (fibrinogen beta chain)
- SERPINC1 (serpin family C member 1)
- SERPINF2 (serpin family F member 2)
- SNCA (synuclein alpha)

Set: KLK6
kallikrein-related peptidase 6. Kallikreins are a subgroup of serine proteases having diverse physiological functions. Growing evidence suggests that many kallikreins are implicated in carcinogenesis and some have potential as novel cancer and other disease biomarkers. This gene is one of the fifteen kallikrein subfamily members located in a cluster on chromosome 19. The encoded enzyme is regulated by steroid hormones. In tissue culture, the enzyme has been found to generate amyloidogenic fragments from the amyloid precursor protein, suggesting a potential for involvement in Alzheimer's disease. Multiple alternatively spliced transcript variants that encode different isoforms have been identified for this gene. [provided by RefSeq, Jul 2008] (NCBI Entrez Gene Database, 5653)
Link: http://www.ncbi.nlm.nih.gov/gene/5653
